Organism: Homo sapiens
Source: miEAA, miRTarBase mature

microRNAs (2):
- hsa-miR-448
- hsa-miR-335-5p

microRNA set: MPPED2
